Gene set: hsa-miR-92a
Species: Homo sapiens
Database: Harmonizome dataset TargetScan Predicted Conserved microRNA Targets
Link: http://www.targetscan.org/cgi-bin/targetscan/vert_70/targetscan.cgi?mirg=hsa-miR-92a
Set type: microRNA
Association: target gene-microRNA associations predicted using conserved miRNA seed sequences
Measurement: association by computational motif search

Genes (892):
FBXW7, MS4A2, PIK3AP1, PCOLCE2, BSDC1, ST6GAL2, UBXN4, USP28, TMF1, PDZD2, CD69, C2CD4C, FNIP1, CBLN4, ARRDC3, KIFBP, GOLGA3, SLX4, ALKAL2, CHST1, C8orf44-SGK3, SGK3, PTAR1, PGAM1, KAT2B,
ERGIC2, EPG5, STRN3, PPCS, LRCH1, TOB1, FAM20C, SH3D19, LYST, RPL15, TAGAP, UBE2Z, FMN2, WWP2, ADRB1, GPR180, CAMK2A, DSC2, NEFH, FAM135A, CNIH1, CCT6A, RHPN2, IBTK, NKX2-3,
SYNJ1, SCRG1, FAM110C, DKK3, TOB2, MCOLN2, MAST4, CIC, UGP2, SYN2, RGS17, LAMP2, COG3, BCL2L11, GLRA1, TPPP, RNF141, SRPRA, C2orf69, ITGA5, ZNF287, TMEM229A, DCAF6, TCF21, IDH1,
GRAMD2B, MIA3, BAZ2B, NSF, BCL11B, POLK, NECAP1, DSCAML1, TEF, ZFYVE21, DUS2, MINAR1, SNN, DNAJB12, BCL11A, BLTP1, DSTYK, MAN2A1, MYCBP2, PKDCC, KLF4, EDEM1, RNF11, SLC30A7, RGS3,
ATP7A, MPP1, TGIF1, PLEKHB2, MAP2K4, DOCK9, SPRYD4, CNEP1R1, ZC2HC1A, ADAMTSL3, OTUD3, MAP1B, APPL1, ATP8B1, REXO1, ITPRID2, WASL, ATXN3, PER2, SNAPC1, NEFL, ADCY3, JPH2, NEFM, DUSP10,
SNX13, USP45, P3H3, SLC7A11, TEX2, SLC4A10, PCDH11X, SELENOT, CDC27, SEC31B, GOLGA4, PCDH11Y, TMEM143, GRAMD1B, COL1A2, PTPRO, PPP1R37, ATP2A2, DUSP5, NOX4, ELOVL6, PLEKHG3, ITGAV, EVI5, SOX4,
DENND4B, ADAM19, TENT4A, ANKRD44, JOSD1, BCAT2, FMR1, PCMTD1, CHRM5, NLK, PDE10A, RAD21, ADAMTSL1, UBE2W, PTGER4, DYNLT3, GOLGA1, KLF2, CHCHD10, PTEN, FZD10, NPHP3, SLC9A1, SLC12A5, ITPR1,
ESRP1, JMY, NCKAP5, PPP1R12C, MMD, CACNA1I, ARHGEF10, MYO1B, B3GALT2, MARCHF4, SLC24A3, SERTAD3, SLC25A32, LATS2, ZFC3H1, CBFA2T3, DNAJC27, ARHGEF17, HAS2, BMPR2, SUN1, DNAJB9, MTMR9, PALLD, LMBR1L,
SPOCK2, DMXL1, GLYR1, TMEM255A, GRHL1, REST, HERPUD2, GFPT2, XPNPEP3, TACC2, SESN3, IKZF4, CCNC, CSMD3, SCAF11, RAB23, TSC1, CEP41, ATRX, PITPNC1, TNPO1, KBTBD8, RIC1, TEAD1, CLDN11,
CDK5R1, NPTN, CDKN1C, ARID1B, HCN2, AURKA, ACOX1, AFF1, FOSL2, GATA2, ITGA6, NSMAF, GDF11, PRDM13, LHFPL2, S1PR1, RNF44, NKX2-4, OAZ3, PHLPP2, PHTF2, AP1AR, HAND2, RNF4, CPEB3,
SLC37A3, SHOX, ELOA, TWF1, ARMC1, CCNJL, SMAD7, RNF38, BAHCC1, FAM133B, ROBO2, TAFA1, RBM47, ZNF512B, HIVEP1, UQCRB, IQGAP2, RNF180, EFR3A, FNDC3B, MORC3, RBPMS2, FXR1, GALNT7, WRNIP1,
GID4, LURAP1L, XYLT2, EOMES, TPM4, C6orf62, CDCA7L, CPEB4, PPP1R12A, ATP6V1B2, CRACD, GIT2, FRY, TRIO, PDS5B, PAX9, PIKFYVE, CHMP7, BTG2, DAB2IP, TRAF3, ELOVL4, ASPH, PSMD14, TMEM87A,
SYNDIG1, DPP10, REV3L, CUX1, HIPK3, TBC1D8, SLC17A6, STK39, MYLIP, KSR2, MAP10, NR4A3, NSMF, SLC32A1, NOVA1, CD2AP, MIER3, NUP43, ROBO1, KLHL29, C5orf63, GRIA1, G3BP2, C5orf24, HAS3,
ITM2B, RAP1B, CCNE2, SETD5, RRN3, FHIP2A, SOSTDC1, SLC39A6, CHST7, KIF1B, CRTAM, ACTC1, FAM110B, TFAP2E, DBT, PIP5K1C, PLPP3, KCNC4, RIMS2, SLC2A3, FOXN2, FAR1, CELF2, DOCK5, ANP32E,
PCYT1B, DDHD2, PAX3, TWIST1, ZDHHC5, MSRB3, PPP1R3D, KIF5B, WDFY3, NPNT, LMO2, USP44, TULP4, NRK, PTPRK, KLHL14, NF2, SUDS3, CPEB2, FCHO2, PRKAR1B, AFF3, NRF1, ADM, TAF1,
LMTK1, FNIP2, ABI3BP, KMT5B, JAKMIP1, HOXB8, GATA6, ASTN1, RFX1, BSN, VPS54, NFIA, TRAM2, ELFN2, ATG14, FNBP4, FAM81A, DDX3Y, PLEKHA1, RPS6KA4, STARD13, CALN1, E2F3, CCDC186, HNF1B,
PDXDC1, MTHFD2, C21orf91, NINL, HERC3, ANO8, ZCCHC2, C11orf24, LRRC8B, ADAM10, SIK1, DNAJC30, CNNM4, SLC16A6, NOTCH1, GPR158, TP63, CASD1, ANK3, ADAM23, OTUD4, ING2, CCDC6, NFATC2IP, ABHD13,
ZBTB18, FBXO32, TENT4B, DDIT4, HYCC2, RANBP9, CCSER2, ZEB2, ZNF385D, MFHAS1, INSL5, SLC24A4, CHRM2, NFIB, GAP43, GRIA3, PIK3R3, HEG1, SGK1, GPR137C, PRDM16, AHCYL1, STX17, ADO, PFKFB4,
TMED5, INSYN2A, NPC1, ARHGAP29, RECK, DACT1, FKBP1A, CTTNBP2, PPM1H, ANKIB1, TBC1D12, EPB41L4A, TNRC6B, SEMA3A, SMAD6, FARP1, PTPN14, ZNF654, IRS2, ANO4, ADGRB3, CDC42BPA, MTDH, AIFM2, PPP1R9A,
NFYC, FOXP4, KLF6, LONRF3, ZNF469, BACH1, ABL2, TAF15, GPM6A, TPBGL, CHD9, PTPRJ, ABCG4, NSG1, RBBP6, NECTIN1, HOXD10, JADE1, SMURF1, EN2, CDC42, PMEPA1, RNF157, ANGPTL2, MAP3K20,
COL5A1, ATP2B4, DESI1, EPS8, CSMD1, ASB7, DOK5, RAG1, GCLM, HOXC4, SLC12A2, DTX2, USF2, RBM27, PHF3, TMEM50B, SFMBT2, FHIP1B, TPCN1, HAND1, LRRC4, FBN2, FOXN3, SORL1, RBFOX2,
SLC9A2, PCDH9, TMCC1, ST3GAL2, VCL, FBN1, LDLRAD4, CILK1, JADE2, EGR2, PITPNM2, CACNA1H, RGL1, MAFK, RNF10, RYR3, GLCE, RRBP1, ANKRD13C, BLTP3A, N4BP2, DCC, LCOR, GNS, STYX,
SEL1L3, GPR173, MARK1, SDC2, WDR37, ACAN, SRSF3, PTPRD, FSTL1, QSER1, UVRAG, PAXBP1, DMP1, UBASH3B, GNPDA2, SLC6A1, SBNO1, XRN1, GPRC5A, AAK1, IMPA2, CFAP263, FOXP2, LRRC20, INSIG1,
SPHK2, WDR81, SRPK2, ZFPM2, PTF1A, BMP7, NIPBL, ITPRIPL2, DCLK2, ATP11A, ZNF532, ZNF385B, RBL2, PCDH10, EPC2, DIRAS1, CREB1, TOP1, SORCS3, ZBTB46, ATXN10, CHGA, PAIP1, SSBP3, GRAMD4,
ATOX1, RBFOX1, HERC2, ZNF521, FBXL17, FHL3, ARF1, GRM2, SOCS6, BICRAL, CLIP4, KLF3, RFX7, STRN, NEURL1B, DDX3X, FBXO28, ADAMTS9, AXL, TCF4, VWA5B2, SNAP91, H3-3B, ERBIN, AGO3,
SERTAD2, GIGYF2, KCNK10, VPS4B, MACIR, CLEC16A, CEBPA, FLJ22184, HECW1, ZBTB34, LBX1, PDCD6IP, SCUBE3, PRKAR2B, PLEKHM1, MBD2, PEX3, KCNJ3, CASKIN1, GPR85, OSER1, TMEM184B, SLC45A3, DPYD, FOXG1,
PANK3, PIP4K2C, MAP3K2, MBOAT2, DLG5, PALM2AKAP2, MEF2D, EIF4G2, XPR1, LIMCH1, DCP2, CNR1, DUSP1, AZIN1, HOXC8, PARP8, GAN, NETO1, ZBTB40, NKPD1, WNT5A, CREB3L2, PAQR7, PEAK1, CEND1,
FAM76B, CDK16, ARID5B, LPP, PDS5A, MAP3K13, CXXC5, FGB, UBE2G1, TRAK2, WWC1, FRYL, RAB8B, RAP1A, KCNK3, AGFG2, DCP1A, MTF2, CNOT2, COPS2, ADAM15, NHERF2, MED29, SPTBN4, NCOA1,
AFF4, GRIA4, ADGRA2, LRRFIP2, PITPNA, SOX11, PDE8A, SNX30, NEO1, CPNE8, MMP16, ULK1, TMEM200B, CASK, KLHL31, TFDP2, HERC4, RNF166, MOSMO, AFAP1, HDLBP, SIRPA, SETD1B, SAR1B, NCOA3,
NACC2, NAV3, KCND2, TTC28, SESTD1, HAPLN1, TBX3, PCDH7, KALRN, GPATCH8, NEGR1, CEP350, AGGF1, ARPP19, CTNNBIP1, DYRK2, DENND1B, CPLX1, RSBN1, RASSF3, CDC42EP2, GIPC1, ZFHX3, KLHDC10, TFAP2A,
SOBP, ARK2N, MYO5A, SIM2, MRTFB, SETD7, ZDHHC21, MRPS25, PRDM15, SYT1, DNAAF9, TMC7, ARRDC4, CPEB1, TBL1XR1, IL6ST, STAG2, IKZF1, MGLL, SNAI1, TTC14, MAP4K2, MYH9, KIAA1549L, RIMBP2,
TTPAL, SERINC5, MBNL3, JARID2, PRPF40A, DCAF10, HNRNPU, TECPR2, MYT1L, CUL3, SEC24C, EPHA8, NUFIP2, EDNRB, SH3PXD2A, TGFB2, RAB14, EXOC5, ZFHX4, TTC9, TBC1D30, HIPK1, TMCC3, AQP2, TOR1AIP2,
FRS2, EFR3B, AGAP1, MOB4, DCAF8, HSPE1-MOB4, NF1, TIA1, PLEKHA6, CALM3, NFYB, RAB3B, CFL2, GATAD2B, SMARCA5, SLC25A36, IKZF2, DLGAP2, KIF3B, ARFGEF2, BAZ2A, NAA15, NEDD4L, STIM2, DAG1,
SATB2, OXSR1, DENND4C, KLHL18, LIN54, NFIX, ZNHIT6, KCNN3, CACNA1C, PRKAB2, SEMA6D, FBXO33, NUCKS1, KCNH1, MTF1, CDK6, CADM2, RORA, NFAT5, RUNX1T1, ELK4, ZDHHC3, MDGA1, CXADR, DCX,
ATXN1L, NUDCD3, KLF12, SBK1, COL19A1, GPC6, LRATD1, ERC2, ATXN7, NAA50, ATXN1, FAM117B, STXBP5L, PRRC2B, PCGF3, SP1, SKI, PPARGC1B, ZNF652, HMGA2, CSRNP3, CAMKK2, KCNA1, SYT2, PDE4D,
CPLX2, ZNF148, KLHL15, QKI, KLHL3, LIN28A, ALPK3, NOL4L, MITF, GRIP2, LUZP1, CCDC71L, C11orf87, PRKCE, SDC3, RASSF2, GXYLT1
